# serine hydrolase activity

Organism: Sus scrofa
Source: Gene Ontology annotations
Aspect: molecular function
Evidence codes: IBA biological aspect of ancestor; IEA electronic annotation

Catalysis of the hydrolysis of a substrate by a catalytic mechanism that involves a catalytic triad consisting of a serine nucleophile that is activated by a proton relay involving an acidic residue (e.g. aspartate or glutamate) and a basic residue (usually histidine).

Genes annotated directly (4):
- BPHL (biphenyl hydrolase like): enables, IBA; IEA
- LOC100623616 (arylacetamide deacetylase): enables, IBA; IEA
- NCEH1 (neutral cholesterol ester hydrolase 1): enables, IBA; IEA
- PLA2G6 (phospholipase A2 group VI): enables, IEA

Further genes annotated to more specific terms (178):
PRSS35, KLK11, MCT7, PLAT, DPP10, AZU1, DPP8, PROC, PRSS48, PCSK9, LOC100739735, CFD, PAMR1, GZMA, TPP2, DPP6, TMPRSS2, HTRA3, PRSS22, RHBDL3, PRSS57, OVCH2, PRRG4, IMMP1L, CFB,
TMPRSS11F, MASP1, A0A5G2QY36, PREPL, PRSS53, FAP, PRSS54, RHBDL2, TMPRSS5, PCSK5, F12, KLK7, F1SGR9, PRSS23, I3L7Z2, TPP1, PCSK6, ACE, PRSS55, LOC100515176, A0A8D0IXJ1, PRSS33, TMPRSS9, PRSS56, TMPRSS11E,
PCSK7, KLK10, HPN, HTRA4, CFI, I3LP35, RBP3, PRSS50, PRSS58, DPP7, F2, GZMB, P00752, F7, DPP9, LOC100154047, CELA2, PRCP, DPP4, PCSK4, F3, TMPRSS3, MBTPS1, MMP8, CTSH,
F1RJP7, OVCH1, CTSA, TMPRSS7, F1SRS1, A0A287AJ12, LONP1, TMPRSS6, CORIN, LTF, TYSND1, CTRB2, LOC110256121, ENDOU, A0A8W4FG22, HABP2, IMMP2L, PRSS8, LOC396700, C1R, TMPRSS4, LOC110261434, F1SNW5, F9, PRRG1,
PRSS27, TMPRSS11A, CTRL, KLKB1, ACR, FAM111B, C1S, CTSC, KLK8, PRSS36, KLK14, TMPRSS12, KLK4, FURIN, GZMM, KLK6, F1RUS4, ELANE, GZMK, HP, CELA1, LOC100515578, SCPEP1, LOC100621820, PRSS2,
PRSS21, A0A287AEX0, A0A8W4FFP4, RHBDL1, TBL3, KLK12, I3LDA9, SEC11C, P00761, PRSS51, CPVL, KLK1, PRSS12, PREP, KLK5, TMPRSS15, PCSK1, FAM111A, C1RL, SEC11A, PARL, HGFAC, HTRA1, C2, TMPRSS11D,
F1SGS2, KLK15, PLAU, RHBDD2, LONP2, F11, TMPRSS13, CTRC, PRSS16, F10, HTRA2, LOC100302368, MASP2, PCSK2, PLG, CLPP, TMPRSS11B, RHBDD3, KLK13, KLK9, LOC100521743, GZMH, A0A4X1TFD6, LOC110259104, ST14,
PRTN3, APEH, RHBDD1

Identifier: GO:0017171
Parent terms: is a hydrolase activity
Child terms with annotated genes: serine-type peptidase activity (178)
